# autosomal dominant intellectual developmental disorder 36

Organism: Rattus norvegicus
Source: Alliance of Genome Resources disease annotations
Evidence codes: IEA electronic annotation

An autosomal dominant intellectual developmental disorder that has material basis in an autosomal dominant mutation of the PPP2R1A gene on chromosome 19q13.41.

Associated genes (1):
- Ppp2r1a (protein phosphatase 2 scaffold subunit A alpha): implicated via orthology, IEA based on PPP2R1A (Hsa)

Identifier: DOID:0070066
Synonyms: autosomal dominant mental retardation 36; autosomal dominant non-syndromic intellectual disability 36; HJS2; Houge-Janssens syndrome 2; MICROCEPHALY-CORPUS CALLOSUM HYPOPLASIA-INTELLECTUAL DISABILITY-FACIAL DYSMORPHISM SYNDROME; MRD36
Parent terms: is a autosomal dominant intellectual developmental disorder; is a Houge-Janssens Syndrome
